Factor: sptf-1 (Specificity protein transcription factor 1)
Species: Caenorhabditis elegans
Database: GTRD 18.06
Method: at least one ChIP-seq meta-cluster of the factor in the promoter, -1000 to +100 bp from the transcription start site

Bound genes (22):
atx-2, C51F7.3, C51F7.4, ecps-1, F36H1.17, K01G5.10, K05C4.2, M01F1.9, mir-51, mrps-28, rpr-1, sre-23, T02E1.9, T06C12.16, T28D6.10, T28D6.13, T28D6.15, tasp-1, W03C9.9, W03G11.t1, Y43F8C.22, ZK265.10
